# familial hypocalciuric hypercalcemia 1

Organism: Mus musculus
Source: Alliance of Genome Resources disease annotations
Evidence codes: IEA electronic annotation; TAS traceable author statement

A familial hypocalciuric hypercalcemia that has material basis in heterozygous loss-of-function mutations in the CASR gene on chromosome 3q21.

Associated genes (1):
- Casr (calcium-sensing receptor): implicated, TAS (Casr<BCH011>) PMID:22527485; TAS (Casr<BCH002>) PMID:22527485; TAS (Casr<BCH004>) PMID:22527485; 4 more | implicated via orthology, IEA based on CASR (Hsa)

Identifier: DOID:0060700
Synonyms: familial benign hypercalcemia 1; familial benign hypercalcemia type 1; familial hypocalciuric hypercalcemia, type 1; familial hypocalciuric hypercalcemia, type I; FBH1; FHH1
Parent terms: is a familial hypocalciuric hypercalcemia
